Pathway: Bloch Pathway (Cholesterol Biosynthesis)
Species: Rattus norvegicus
Database: SMPDB, Enrichment Map gene sets
Identifier: SMP0121057
Note: members projected from human orthologs

Genes (8):
Msmo1, Lbr, Dhcr7, Hsd17b7, Dhcr24, Ebp, Cyp51, Sc5d
